Lobule II
Mus musculus (genes given as human orthologs), Harmonizome dataset Allen Brain Atlas Adult Mouse Brain Tissue Gene Expression Profiles

Set type: tissue
Association: gene-tissue associations by differential expression of gene across tissues
Measurement: gene expression by in situ hybridization

High expression (827):
MAB21L4, LRRC71, SLAIN2, ARRB1, SLC35D2, NRG3, OPTC, CDC42BPA, HECA, GPR55, FOXA2, ATXN7L1, TBC1D32, DNALI1, PRPF38B, ETFA, GRIA4, TTLL10, EEF1AKMT1, RELA, SERF2, ZNF394, SLC2A1, TMEM94, MIS18BP1,
UBE2L3, ACOT2, ITGA8, BHLHE23, RELN, NAA16, PES1, THEM4, OR9A2, PIGC, CCL1, KDM2B, BMP1, C6orf118, IFT70B, B3GNT5, ZNF799, TM4SF1, FAM167A, ALS2, OPN3, DCAF6, IK, VIM, APPL2,
AQP4, UAP1L1, KCNG2, C20orf96, CDH22, CCDC28B, TTC21A, PHC2, DYTN, KITLG, NAT8B, PLTP, RAD9A, CARD6, ZNF445, WDR38, DNAH12, RTP2, CORO2B, CCDC191, GJA1, TTC16, ASTN2, CYTH3, OR10S1,
HIPK1, DBI, CFAP54, FOXK2, KCNN3, PAQR6, MTCL1, RFX4, WDR54, CFAP126, ZDHHC14, MRPL9, TMEM201, SRL, DRG2, SPINT1, CKAP4, PCDHGA6, MLST8, RNF19B, NFKBIL1, TUBB3, ZNF142, RBFOX2, SYNE1,
ALPK2, MRPL49, CFAP161, DUSP10, NLRP12, STYXL2, SELENOS, PTCHD4, CRELD2, NR1I2, PCDHA13, SPAG8, FNIP2, TMEM47, NREP, CDK5RAP2, CLDND1, CA9, ZNF780B, NIPSNAP1, GPR63, DNAH6, RAG2, RASSF9, LHPP,
MMP24, GPR180, CXCL14, PCBP4, KLF8, CLCN7, LHX1, CDK17, RICTOR, B3GALNT2, LRIG1, AFF1, TEX261, CRHR1, GPR37L1, MANBA, DLL4, CCDC17, FSHR, FAM78B, ANKEF1, PTCHD1, TNFSF8, PDE5A, CEP126,
DUS3L, CFAP91, PRKG1, APH1B, DIPK2A, C2orf81, ITPKB, SAYSD1, CXCR1, PCM1, PREX2, ARHGAP31, ST8SIA5, CAPSL, ARMC2, PHF10, CNR1, POLR3K, PEX13, ZIC1, SPSB1, FOXP4, MTMR4, TRPC3, OPRD1,
FAM107A, RARRES2, HSD11B1, SPRY3, PPP6R1, GRIN2C, ARHGAP5, COL18A1, UQCR10, VMAC, KNDC1, ANKUB1, GRM4, SNRNP200, EMC7, PPP6R2, SMAD9, SBK3, ZDHHC18, CHML, UBXN10, RNH1, TST, ABLIM1, IDE,
SLC25A18, SLC4A4, SELENON, DIRAS2, RDH11, SLC41A3, TMEM33, NLRP10, GAREM2, EFHB, PTPRZ1, CBLL1, PITPNM1, CALHM2, CRTAM, MEX3C, LAMTOR3, CASQ2, RO60, ITPRIPL2, CCNK, TTLL5, RAB5C, ADGRG6, MIEF1,
MRGPRG, KCTD18, MYORG, SLC6A1, CYP4F2, SPATA18, SAT1, VWA3A, CCL28, SHMT2, IER3IP1, AK7, ZEB1, ICMT, LRRC43, FAM117A, RNF112, ATP1A2, PDHX, GTF2E1, DCUN1D5, ATP2A3, FAM107B, KRABD3, TAF9B,
CCDC180, DAP, CD9, DLEC1, NAV2, PPFIA1, GABRG2, CBLN1, CSRP2, CCL11, TEKT1, SLC20A2, PYGL, EDNRB, NEUROD1, GDPD1, NPAS3, POLE4, TMEM64, LURAP1, H2BW2, SPAG16, IGFBP5, GNG13, RHOU,
TTC29, DNHD1, PPP1R17, SLC9A3, TMEM204, LRRFIP1, QRSL1, SLC35C1, GDF10, ZNF180, PAXBP1, DUSP11, PLA2G7, FGF7, C22orf23, RBL2, UCN, ZNF219, ABCD3, THRAP3, THSD7A, NSL1, SFR1, PTPRM, CTHRC1,
TRIM40, KMT2A, ANKRD52, TMEM212, NWD1, ANKLE1, HHEX, H4C16, CATSPER1, HBEGF, E2F1, WIZ, CEP72, LOC100507656, PSD2, DDX3Y, SMG1, SEPTIN2, HEATR5A, NTM, A2M, ANO6, SYNDIG1, COXFA4L2, PLXDC1,
WDPCP, PTPN13, FBXO33, PCSK6, CDC42EP4, DAO, PLPP6, TSPAN11, RMDN3, GGCT, FAR2, GRIK2, TRMT9B, CEP85, CBLN3, LGR4, GAPT, HOMER3, S100A13, HEPACAM, C1orf21, MDH1B, RADIL, ZBTB46, HOPX,
ERC1, CHN2, FFAR2, GIT2, PDCL, HELT, CABCOCO1, ETNPPL, ATP1B2, CDH15, FGD3, NEXN, PTPRR, PGCKA1, LCAT, HCN4, LGI4, STRN3, MOS, STK36, CEP76, TMEM41A, SAXO4, ODF2, STK17B,
KCNT1, RXYLT1, DGKD, PRDM16, DCK, P2RX4, DCDC1, TMED10, MYO1E, LIG3, TIMP4, SVIL, MPEG1, RABEP1, PCDHAC2, INTS6, AP2A1, SLC16A9, SLC1A3, WWTR1, SKI, CFAP43, PCDHGA3, PEPD, CAPN10,
PAPPA2, TJP2, IL16, RP2, TTLL8, BTG1, SLC35D1, GRID2, MAPK15, ETV1, HPCAL1, CNN3, ARHGEF37, ACSBG1, SEC61A1, TBX3, TPH2, MRPL53, MYO7A, ITGA3, CACFD1, LRP8, CCDC137, CADM3, EDEM3,
STRIP2, RNF166, PPM1B, PLEKHD1, KIT, GRIN1, PATJ, SMOX, KCNA6, TMEM107, MPZL1, ATP13A2, HIPK2, ENKUR, AMER3, PDRG1, COL27A1, CHGB, MSI1, ETFB, SLC1A6, KRT27, PPTC7, CCDC97, PKP3,
MTHFD2L, PHAX, HES3, PCP2, CA8, INPP4A, THOC2, PSPC1, CR2, MTSS1, CFAP157, NAAA, MIA, SEC31B, METRN, PSORS1C2, CFAP141, TMX3, LAPTM4B, DEGS1, TULP3, FAM216B, PPT2, PDP2, TMEM135,
ITGB1BP1, RHCG, CCL3L3, AKT2, FOXO3, PRAG1, SIX2, GLDC, CALU, CHD7, TMEM61, EN2, ZIC2, SMARCD2, NUP153, SNRK, MAF1, KCNK10, GALNT13, MYO10, TSPAN8, RPRD1B, KRT76, UBR7, SAMD8,
ITFG2, DRC11, INTS11, RAB34, SPTB, PHC3, DSG2, MAP3K19, SPECC1, KRT84, C5orf63, ELMOD3, DNAJC4, FRMPD4, SLC25A40, HERC3, PROK2, CLDN5, DACH1, SYBU, CYP20A1, PHF2, CD63, EXOC6B, RAF1,
TLE6, POGK, ST3GAL2, MKRN3, ARAP2, HTR1B, FAM47A, HUNK, FHL1, SLC2A2, HK2, MTUS1, INPP5E, ASCC1, NOXRED1, TMEM44, CFAP300, TMEM145, PTCHD3, WASHC4, TMEM109, PARP4, MLPH, DARS1, VWCE,
DHX29, MCC, COL5A3, VCF1, GSAP, EML5, LRRC36, MPP3, SFXN4, ASPH, CAPN15, ELF3, PDLIM4, PCDHGB3, HIF3A, TTC12, SRD5A3, PTGER1, SMC3, SLC22A4, THEMIS, PIGG, CEP295NL, GJD4, MBD5,
ID4, ARAP1, TMC5, ITGB8, CFAP100, SQLE, UMOD, DUSP5, NYAP2, SMARCC2, ADIPOQ, FAAP100, NTN1, BZW2, CCDC78, SPATA4, DCHS1, CERK, LRRC46, FLNA, TRIM10, FXYD4, H1-0, TMEM89, POLR1B,
SMPDL3A, KCNC1, EPPK1, KCTD2, SMC1A, FOXJ1, CA12, GPRC5C, PTPN22, CDK2AP2, MIA3, TFCP2L1, LRRN4, PMM2, CHERP, DNAH9, DGUOK, FXR2, SPARC, PPAT, PRSS57, LFNG, TOB1, ESM1, LRCH1,
ABHD3, PAQR5, RNF213, CNOT9, BET1, RHOD, WSCD2, DRC1, HAUS5, GRM1, LXN, TPRKB, ZNF518B, CRIP3, PCDHGC3, PFKFB4, PRELP, TSPAN9, BTBD1, MAMDC2, APOO, CDHR4, PTPRB, DGKZ, DIPK1B,
CDKN1B, EXOSC1, ALPL, DYNLRB2, DPP6, TM2D2, RAG1, STAC, EHD2, NCOA1, IER3, ZNF641, LINGO3, IGLON5, RGS8, ZNF521, DRC9, PIGK, MXRA8, SLC27A1, CCDC116, GSKIP, SVEP1, LRRC18, DNAJC3,
RGS5, ACAA2, EXPH5, PCDHAC1, TTLL9, LRRC8C, BRPF1, MAVS, CSDC2, GLB1, ZFP36L1, FADS2, MYOG, MIER1, PAGR1, BCAR1, ACKR1, C1RL, C8G, NHSL1, ODAD1, PATL1, CBFB, GFOD1, PIWIL4,
RGMA, PIGB, OR1L8, APLP2, GNA13, OR10C1, VPS13B, PRKG2, CD46, ATAD5, DNM3, ST3GAL6, MYBPH, NKAIN4, C4orf17, PCDHB1, EPAS1, WLS, AKNA, TUFM, IFT43, SPATA25, CFAP44, CDK5, GYG1,
CXCR4, GFRAL, ZNF687, PPP1R10, LIAT1, SERPINB2, BCAR3, IPO5, RAB43, SESTD1, SSB, C1orf198, SCGN, UBXN11, RPTOR, EBF2, OGG1, TMA7, ZNF3, GATA5, WNT3, ARFGAP1, CBFA2T3, ZNF688, SLC6A2,
CHFR, RSAD2, EBF1, CELF4, KCNA10, MAEA, CIDEA, LPO, STK39, DAND5, ZFC3H1, CORIN, ACTBL2, PVALB, TTLL4, PIM1, GFM2, ARK2N, ARHGEF39, INTU, SERINC2, OR51I2, TUBGCP4, FRMPD2, DPF3,
MYBPC1, UGT2A2, MAPKAPK3, HTRA1, MYO3A, ARHGAP26, PRDX6, PUM2, TRIL, GPC6, KCNIP4, CCDC90B, MRPL16, LATS2, BBS9, ITCH, NCOR1, TLN1, UBASH3B, KRT81, MRPS25, SRGAP3, KCNMB1, SGPL1, PHF3,
AP3M1, NXT2, HSPA14, PPP1R16B, PAX6, TLNRD1, BOC, IFT81, PSMB9, ZNF567, CDKN1A, PCSK4, CREG1, C6orf163, ECRG4, IKBIP, RDM1, RPS17, ZNF12, PPIL6, SOX9, NRG2, DSCC1, INPP1, FEM1B,
GALM, MAPKAPK2

Low expression (550):
PRR5, MFAP2, CCS, C1orf54, FSCN2, NOL3, GKN1, RFC4, CASTOR1, GLP2R, C11orf24, SLC12A9, TDRD3, TGFBRAP1, HES5, FGL1, NMUR2, PDE6A, POC1A, EIF4EBP2, PPFIA3, MBL2, RNASEH2B, TCL1A, PGM2,
CXCL17, CREM, FAM174C, NARS2, HERC6, SGK2, CRISPLD1, CPLANE2, CCR5, DENND4A, HGFAC, PITX3, DDI2, FAM241B, N4BP2L1, SIRT3, BHLHA15, IL18BP, DNAJC8, HOXA4, MAP3K11, WDR45B, TYK2, CRYZ, ANKRD11,
IL27, SH3BP1, WDR91, OR8H1, EBP, NXNL1, CWC25, S100G, ASPDH, UGT1A3, HNF4A, HTR3A, SPMIP9, ASCC2, C14orf39, RABGAP1L, GRHPR, FEZF2, GGA2, CST9L, FBXO32, NPAS4, EZH1, F10, PHF23,
PCGF6, TERB1, CST5, PFDN1, YIPF4, PKN1, HOGA1, IRF2, ARHGEF1, YPEL3, MCM6, RAB27A, H2BC10, HSD17B13, TNPO3, DR1, HARS2, NMT2, RBM19, UPP2, RAC2, ADAT1, VPS37C, HTR2A, ASTE1,
NFYB, RGS7, BSPRY, EXTL1, CCNC, PLEKHA1, PTBP3, TIPIN, SEPTIN14, F2, GAL3ST1, ATXN7L3B, CDK19, SIRPB1, CTNNBIP1, SLC35G6, ALPK1, VILL, TRH, TOR1B, ALDH1B1, CAMK1G, ARPC5, FUCA2, ARL5A,
NUDT15, GRPR, GPR84, CD96, CLEC4A, PRICKLE2, MCEE, SERPINA10, CSK, HIC1, ARC, GSTM3, PTF1A, SLC1A1, FBP1, PPIP5K2, FGFBP1, USP37, ARL4D, DERL2, TEX28, HDAC1, KHDRBS3, SLC35B3, NT5DC2,
GPR155, LRRIQ4, NUDT1, STRIP1, SORCS2, TUBA1B, NOL12, RIMBP2, THBS3, ENAH, BCKDK, BCDIN3D, DKK2, EIF6, MTHFD1L, MSH2, PPM1E, DISC1, TANGO2, NLE1, SYPL2, LINGO1, LYZL1, ST7, ADRB1,
POFUT4, LOC102723545, PSMD10, SLF1, VRK2, DLGAP3, TMEM258, KRCC1, CDHR2, NMD3, MMP19, CETN2, DSG1, CD4, VTA1, EEFSEC, TERF1, WDR12, AP5M1, CXorf65, AMACR, SH3BP5L, SPATA19, CDK20, DOK3,
CD5, BID, LANCL2, SLC9A1, ARHGEF25, ZNF366, FCHO2, USP1, CRYBG3, ACO1, MMS22L, YME1L1, POU2F2, LRRC66, ITGB3, ARHGDIA, LMO7, XPO7, MAGEB16, SLIT3, TLR1, SASS6, AP2S1, MYH11, SDHAF2,
UNC45A, PNMT, TSLIG3C, DHRS1, RCC1, CRK, ATG4A, ICAM2, PTPDC1, CXCL13, ASH1L, CARM1, IMP3, FHL2, ULK3, TSC22D2, NDUFS6, L2HGDH, BAX, ZSCAN20, TLE4, HDAC5, GBP7, CCDC182, SYN1,
GLIS2, ENTPD7, AP4B1, ANKRD13C, BPGM, FAM171A2, ADD2, GNL1, ATP12A, NCKAP1L, AMOTL1, LEPROT, DEFB116, MTERF2, POLR2C, AKAP13, CARD11, SFXN2, REXO2, ALX3, RGS19, ZFYVE1, SMURF1, PDLIM1, EP400,
PLXNA2, PPP1R21, RETSAT, IL17D, FBXO6, DKKL1, REEP3, ARHGAP24, SYTL5, DPY30, TMEM120B, CEP290, NFXL1, METTL14, PHKA2, PARP3, ATG10, SBNO1, ANTXRL, RBP4, SULT1B1, DCAF17, DNAJC13, FNBP4, PCDHA7,
ALDH3A1, HHIPL1, KERA, DCXR, HOXB4, FAM111A, NT5C1B, LRRC25, NUDT9, WDR47, DTYMK, ALG9, RALGPS2, LITAF, MAT1A, FGD2, ITPRIP, TRMT5, SCN4A, ZSWIM6, GPR61, SPNS3, GALNT11, GLIPR2, FAM161B,
SERPINA12, LOC100130301, ADGRG2, TFPT, KLHL10, MMP20, NEK6, FLJ22184, SNRNP27, ASB11, CSNK1G2, BCL2L2, GPR68, MTERF1, GTF2H1, NUP58, GNRHR, MED7, RAB38, ARHGAP1, G3BP2, FXYD5, CTC1, F11R, ERN2,
NUP42, NSUN2, CCNB1, SEC61A2, LIG1, RCCD1, CDRT4, GRIN2B, MS4A6A, GDPGP1, PLA2G15, CCL21, CCDC82, EIPR1, PRSS23, STXBP6, TRDMT1, HABP2, NVL, FBF1, CCN3, ZFAND2B, UBE2V1, EFHD2, SESN2,
TMEM125, KGD4, MIXL1, ASPHD2, GPRIN3, NDNF, KLF10, DHH, VPS37A, APC, RSPH6A, ARPC1A, POLR2K, EFNA3, EIF3A, INSYN2A, BEND7, TRAM2, CARF, EIF4G1, HEATR1, ACBD6, RLN3, REEP6, OLFML2B,
AKAP1, SLC19A2, ANPEP, EIF3B, EPO, INTS10, CCDC136, MTMR6, NCSTN, CAMKMT, TCEAL9, FLYWCH1, SHISA4, TBC1D14, CORO1A, TIPE1, MESP1, HSH2D, ATP10B, SLC17A5, GFI1, SCFD2, ATL1, CD302, FAM110A,
CZIB, NDST2, ACTL6B, CLTA, FAR1, ZNF383, ARG1, DUS1L, SLC22A17, GIT1, PPP1R35, RNF151, PLEC, CHRNA3, TXNRD2, BARD1, ESRP1, SWI5, FAM171B, SMC5, GABRB3, HOXD8, SYCN, SECISBP2L, HINFP,
CPA6, RNF207, RGS4, MYH4, PSMA7, RIOK3, LDAF1, BTRC, ABCF1, TMEM9, KHK, UNC5A, PFDN2, TMEM160, PAK3, NR1I3, CWC15, NUCB2, PDK1, NSMCE3, ARFIP2, PIP4K2A, HACD2, DMP1, HLA-DQA1,
OR4Q3, ARF5, TRPC4, CD2BP2, UFL1, PTH2R, CARHSP1, GFER, FLI1, NOPCHAP1, BOP1, GSTM4, KLHL21, TMEM39B, KIF2C, PAH, CRTAC1, CCDC22, FBXO45, AHRR, MYL6B, DDX27, POFUT3, DACT2, ARHGAP30,
SLC25A30, PDE4A, ABCB6, ERLIN1, OSBPL10, COQ10B, TOR1AIP2, CAMK1D, AP2M1, APPBP2, PIGW, ADCK5, PCYOX1, TGFB1I1, SMG9, STUB1, IQCJ, CPT1C, SPTBN1, XKR8, ABCG2, NECAB2, EVI2A, DDHD1, SH3BP4,
LRFN4, ARHGAP22, EIF2B4, EVI2B, EID3, RPL13A, CD53, INMT, FOSL2, NMT1, RTN2, BAIAP2L1, HACE1, TSSK3, ACTRT3, VN1R4, ZSWIM1, TAF9, GNE, TBCB, SLC9A2, FAF1, KASH5, FASTKD5, BIN1
